# antigen processing and presentation of endogenous peptide antigen via MHC class Ib via ER pathway, TAP-dependent (GO:0002489)

Organism: Homo sapiens
Source: miEAA, GO Annotations indirect mature

microRNAs (4):
- hsa-miR-4323
- hsa-miR-4690-3p
- hsa-miR-5685
- hsa-miR-6840-3p
